# bile duct adenocarcinoma

Organism: Drosophila melanogaster
Source: Alliance of Genome Resources disease annotations
Evidence codes: IEA electronic annotation

A bile duct carcinoma that derives from epithelial cells of glandular origin.

Associated genes (2):
- JhI-21 (Juvenile hormone Inducible-21): marker via orthology, IEA based on SLC7A5 (Hsa)
- mnd (minidiscs): marker via orthology, IEA based on SLC7A5 (Hsa)

Further genes annotated to more specific terms (66):
agt, AnxB10, Apc, Apc2, Asph, Atg101, Atg6, caly, CanA-14F, CG17239, CG30016, CG31954, CG7560, CG7768, CG8299, Ctf4, Cyp1, Cyt-c-d, Cyt-c-p, D, E(z), emb, Fas2, FoxP, Galphas,
HDAC6, Hml, Hsp83, Idh, Lpt, LRP1, lz, Med, MRP, Muc11A, Muc12Ea, N, Ndae1, Nos, Octbeta2R, Octbeta3R, Ogg1, osa, Osbp, pnr, polybromo, Pp2B-14D, Pten, Pvr, Rac1,
Rac2, Raf, Ras85D, RASSF8, run, RunxA, RunxB, Ser12, sn, Sox15, Try29F, Tsp, Ugt302K1, Ugt35C1, Ugt49B2, Wnt4

Identifier: DOID:4896
Parent terms: is a adenocarcinoma; is a bile duct carcinoma
Child terms with annotated genes: extrahepatic bile duct adenocarcinoma (6); cholangiocarcinoma (68)
